GO term: allantoate transport
Species: Candida albicans SC5314
Database: Gene Ontology annotations
Description: The directed movement of allantoate into, out of or within a cell, or between cells, by means of some agent such as a transporter or pore.
Identifier: GO:0015719
Parent terms: is a monocarboxylic acid transport; is a nitrogen compound transport
Aspect: biological process
Evidence codes: IBA biological aspect of ancestor

Genes annotated directly: involved in, IBA (4):
DAL5, DAL52, DAL8, DAL9
